# MTA2

Organism: Homo sapiens
Source: Harmonizome dataset NURSA Protein-Protein Interactions
Set type: interacting protein
Association: protein-protein associations by co-occurrence of proteins in complexes recovered using IP-MS
Measurement: protein complex by immuno-precipitation followed by mass spectrometry

metastasis associated 1 family, member 2. This gene encodes a protein that has been identified as a component of NuRD, a nucleosome remodeling deacetylase complex identified in the nucleus of human cells. It shows a very broad expression pattern and is strongly expressed in many tissues. It may represent one member of a small gene family that encode different but related proteins involved either directly or indirectly in transcriptional regulation. Their indirect effects on transcriptional regulation may include chromatin remodeling. It is closely related to another member of this family, a protein that has been correlated with the metastatic potential of certain carcinomas. These two proteins are so closely related that they share the same types of domains. These domains include two DNA binding domains, a dimerization domain, and a domain commonly found in proteins that methylate DNA. One of the proteins known to be a target protein for this gene product is p53. Deacetylation of p53 is correlated with a loss of growth inhibition in transformed cells supporting a connection between these gene family members and metastasis. [provided by RefSeq, May 2011] (NCBI Entrez Gene Database, 9219)

Genes (3):
MTA1, GATAD2B, MTA3

Link: http://www.ncbi.nlm.nih.gov/gene/9219
